Disease: Friedreich ataxia 1
Species: Drosophila melanogaster
Database: Alliance of Genome Resources disease annotations
Description: A Friedreich ataxia that has material basis in homozygous or compound heterozygous mutation in FXN on 9q21.1.
Identifier: DOID:0111218
Synonyms: FA1; FRDA; FRDA1; FXN-related disorder; FXN-RELATED DISORDERS
Parent terms: is a Friedreich ataxia
Evidence codes: IEA electronic annotation

Associated genes (1):
- fh (frataxin): implicated, CEA (P{UAS-fh.RNAi.A}unspecified) PMID:28286293; CEA (P{UAS-fh.RNAi.A}unspecified) PMID:33128998; CEC (P{UAS-fh.RNAi.A}unspecified) PMID:29563863; 9 more | implicated via orthology, IEA based on FXN (Hsa)

Shown not to apply (1):
- fh : not implicated, CEA (P{UAS-fh.R}unspecified) PMID:18258192
